GO term: negative regulation of CAMKK-AMPK signaling cascade
Species: Mus musculus
Database: Gene Ontology annotations
Description: Any process that stops, prevents or reduces the frequency, rate or extent of CAMKK-AMPK signaling cascade.
Identifier: GO:1905290
Synonyms: down regulation of CAMKK-AMPK signaling cascade; down-regulation of CAMKK-AMPK signaling cascade; downregulation of CAMKK-AMPK signaling cascade
Parent terms: is a negative regulation of calcium-mediated signaling; is a regulation of CAMKK-AMPK signaling cascade
Regulates: negatively regulates CAMKK-AMPK signaling cascade
Aspect: biological process
Evidence codes: ISO sequence orthology

Genes annotated directly (1):
- Egln1 (egl-9 family hypoxia-inducible factor 1): involved in, ISO
